cytolysis
Homo sapiens, Gene Ontology annotations

The rupture of cell membranes and the loss of cytoplasm.

Identifier: GO:0019835
Parent terms: is a cellular process
Child terms with annotated genes: cytolysis in another organism (7)
Aspect: biological process
Evidence codes: EXP inferred from experiment; IBA biological aspect of ancestor; IDA direct assay; IMP mutant phenotype

Genes annotated directly (3):
- NINJ1 (ninjurin 1): involved in, IDA PMID:33472215; IDA PMID:38614101; IDA PMID:39667936; IBA
- CAMP (cathelicidin antimicrobial peptide): involved in, EXP PMID:9452503
- HMSD (histocompatibility minor serpin domain containing): involved in, IMP PMID:17409267

Shown not to apply (1):
- NINJ2 (ninjurin 2): involved in, IDA PMID:33472215; IDA PMID:38614101; IDA PMID:39667936

Further genes annotated to more specific terms (7):
CCL28, GBP1, GBP2, GBP3, GBP5, GBP7, RNASE7
